developmental and epileptic encephalopathy 76
Homo sapiens, Alliance of Genome Resources disease annotations

A developmental and epileptic encephalopathy characterized by early-onset, usually refractory, seizures, severely delayed global development, hypotonia, peripheral spasticity, and abnormalities on brain imaging that has material basis in homozygous or compound heterozygous mutation in the ACTL6B gene on chromosome 7q22.1.

Identifier: DOID:0112212
Synonyms: ACTL6B-RELATED RECESSIVE EPILEPSY; DECAM; DEE76; developmental delay, epileptic encephalopathy, cerebral atrophy, and abnormal myelination; developmental delay, epileptic endephalopathy, cerebral atrophy, and abnormal myelination; early infantile epileptic encephalopathy 76
Parent terms: is a early infantile epileptic encephalopathy; is a autosomal recessive disease; is a developmental and epileptic encephalopathy
Evidence codes: IAGP association of genotype and phenotype

Associated genes (1):
- ACTL6B (actin like 6B): implicated, IAGP
